cellsubstrate
Homo sapiens, Harmonizome dataset GeneRIF Biological Term Annotations

Set type: biological term
Association: gene-biological term associations from literature-supported statements describing functions of genes
Measurement: association by literature curation

Genes (8):
CCKBR, CD151, GAST, ITGB1, ITGB4, PKP2, PTK2B, SEPTIN1
